Organism: Saccharomyces cerevisiae S288C
Source: Gene Ontology annotations
Aspect: cellular component
Evidence codes: IBA biological aspect of ancestor; IDA direct assay; IEA electronic annotation

Genes annotated directly (7):
- ATG1 (serine/threonine protein kinase ATG1): is active in, IBA
- ATG13 (serine/threonine protein kinase regulatory subunit ATG13): is active in, IBA
- ATG45 (Atg45p): is active in, IDA PMID:38832010 | located in, IEA
- ATG5 (Atg5p): is active in, IBA | located in, IDA PMID:15155809
- ATG8 (ubiquitin-like protein ATG8): located in, IDA PMID:10525546; IDA PMID:11149920; IDA PMID:16079147
- ATG9 (autophagy protein ATG9): is active in, IBA
- HAB1 (Hab1p): is active in, IDA PMID:38755257

Further genes annotated to more specific terms (9):
- VTI1 (v-SNARE protein VTI1)
- ATG12 (Atg12p)
- VTC3 (vacuolar transporter chaperone)
- VAM7 (Vam7p)
- YKT6 (palmitoyltransferase YKT6)
- VTC4 (Vtc4p)
- VAM3 (SNAP receptor VAM3)
- VTC1 (Vtc1p)
- VTC2 (vacuolar transporter chaperone)

GO term: autophagosome
A double-membrane-bounded compartment that engulfs endogenous cellular material as well as invading microorganisms to target them to the lytic vacuole/lysosome for degradation as part of macroautophagy.
Identifier: GO:0005776
Synonyms: autophagic vacuole
Parent terms: is a vacuole
Child terms with annotated genes: autophagosome membrane (11)
